Organism: Mus musculus
Source: CellMarker 2.0
Tissue: Heart
Condition: normal

Marker genes (3):
- TERM1: experiment (PMID 34758633)
- Cd8a (CD8 subunit alpha): experiment (PMID 35222420)
- LXR/RXR: experiment (PMID 34758633)

Cell type: CD8+ T cell, Heart
Cell Ontology: CL:0000625
Papers: Systems Approach to Integrating Preclinical Apolipoprotein E-Knockout Investigations Reveals Novel Etiologic Pathways and Master Atherosclerosis Network in Humans. Arteriosclerosis, thrombosis, and vascular biology 2021 (PMID 34758633) | Single-Cell RNA Sequencing Identifies Intra-Graft Population Heterogeneity in Acute Heart Allograft Rejection in Mouse. Frontiers in immunology 2022 (PMID 35222420)
